PMC3902422-1471-2164-15-28.nxml--Down-regulated Putative Targets
Homo sapiens, Enrichr library Rummagene signatures

Study: PMC3902422
Set type: gene sets mined from supplementary tables of open-access papers
Resource: https://rummagene.com/

Labelled down (22):
- ALDH1A1 (aldehyde dehydrogenase 1 family member A1)
- BTG1 (BTG anti-proliferation factor 1)
- CCL19 (C-C motif chemokine ligand 19)
- CD14 (CD14 molecule)
- CIB1 (calcium and integrin binding 1)
- DNAJA1 (DnaJ heat shock protein family (Hsp40) member A1)
- DSG1 (desmoglein 1)
- EPB41L5 (erythrocyte membrane protein band 4.1 like 5)
- ERRFI1 (ERBB receptor feedback inhibitor 1)
- FADS2 (fatty acid desaturase 2)
- FOXA3 (forkhead box A3)
- FXR1 (FMR1 autosomal homolog 1)
- GKAP1 (G kinase anchoring protein 1)
- GNS (glucosamine (N-acetyl)-6-sulfatase)
- GPBP1 (GC-rich promoter binding protein 1)
- GPR37 (G protein-coupled receptor 37)
- HEYL (hes related family bHLH transcription factor with YRPW motif like)
- IP6K2 (inositol hexakisphosphate kinase 2)
- MIEN1 (migration and invasion enhancer 1)
- NR2F1 (nuclear receptor subfamily 2 group F member 1)
- PRSS35 (serine protease 35)
- PTPRR (protein tyrosine phosphatase receptor type R)
